Organism: Canis lupus familiaris
Source: Gene Ontology annotations
Aspect: molecular function
Evidence codes: IBA biological aspect of ancestor; IEA electronic annotation; IPI physical interaction; ISS sequence or structural similarity

Genes annotated directly (6):
- BAG1 (BAG cochaperone 1): enables, IEA; IBA
- BAG5 (BAG cochaperone 5): enables, IEA; IBA
- CLU (clusterin): enables, IPI with UniProtKB:A0A8I3MGJ0 (occurs in endoplasmic reticulum) PMID:10837345
- HYOU1 (hypoxia up-regulated 1): enables, IPI with CLU (occurs in endoplasmic reticulum) PMID:10837345
- TIMM44 (translocase of inner mitochondrial membrane 44): enables, IEA; IBA
- VWF (von Willebrand factor): enables, IEA; ISS

Genes annotated directly: enables, IEA (39):
- A0A8I3MUC0
- AHSA1 (activator of HSP90 ATPase activity 1)
- AMFR (autocrine motility factor receptor)
- BAG2 (BAG cochaperone 2)
- BAG3 (BAG cochaperone 3)
- BIRC2 (baculoviral IAP repeat containing 2)
- CDC25A (cell division cycle 25A)
- CDC37 (cell division cycle 37, HSP90 cochaperone)
- CDC37L1 (cell division cycle 37 like 1, HSP90 cochaperone)
- CDKN1B (cyclin dependent kinase inhibitor 1B)
- CFTR (CF transmembrane conductance regulator)
- DNAAF6 (dynein axonemal assembly factor 6)
- DNAJB1 (DnaJ heat shock protein family (Hsp40) member B1)
- DNAJB8 (DnaJ heat shock protein family (Hsp40) member B8)
- DNAJC1 (DnaJ heat shock protein family (Hsp40) member C1)
- DNAJC10 (DnaJ heat shock protein family (Hsp40) member C10)
- DNAJC3 (DnaJ heat shock protein family (Hsp40) member C3)
- DNAJC9 (DnaJ heat shock protein family (Hsp40) member C9)
- DNLZ (DNL-type zinc finger)
- FGB (fibrinogen beta chain)
- GET4 (guided entry of tail-anchored proteins factor 4)
- GRPEL1 (GrpE like 1, mitochondrial)
- HSCB (HscB mitochondrial iron-sulfur cluster cochaperone)
- HSPB6 (heat shock protein family B (small) member 6)
- KSR1 (kinase suppressor of ras 1)
- MLEC (malectin)
- PACRG (parkin coregulated)
- PRKN (parkin RBR E3 ubiquitin protein ligase)
- RNF207 (ring finger protein 207)
- SCARB2 (scavenger receptor class B member 2)
- SLC12A2 (solute carrier family 12 member 2)
- SLC25A17 (solute carrier family 25 member 17)
- SUGT1 (SGT1 assembly cochaperone of MIS12 kinetochore complex)
- TERT (telomerase reverse transcriptase)
- TIMM10 (translocase of inner mitochondrial membrane 10)
- TIMM9 (translocase of inner mitochondrial membrane 9)
- TSC1 (TSC complex subunit 1)
- USP13 (ubiquitin specific peptidase 13)
- WRAP53 (WD repeat containing antisense to TP53)

Genes annotated directly: enables, IBA; IEA (16):
- A0A8I3N9N4
- A0A8I3NB96
- A0A8I3NEA6
- A0A8I3PSW1
- A0A8I3PZK1
- DNAJA1 (DnaJ heat shock protein family (Hsp40) member A1)
- DNAJA4 (DnaJ heat shock protein family (Hsp40) member A4)
- DNAJB13 (DnaJ heat shock protein family (Hsp40) member B13)
- DNAJB4 (DnaJ heat shock protein family (Hsp40) member B4)
- DNAJB5 (DnaJ heat shock protein family (Hsp40) member B5)
- DNAJB9 (DnaJ heat shock protein family (Hsp40) member B9)
- FNIP1 (folliculin interacting protein 1)
- FNIP2 (folliculin interacting protein 2)
- PFDN6 (prefoldin subunit 6)
- STUB1 (STIP1 homology and U-box containing protein 1)
- UBL4A (ubiquitin like 4A)

Genes annotated directly: enables, IBA (4):
- DNAJB3 (DnaJ heat shock protein family (Hsp40) member B3)
- DNAJB6 (DnaJ heat shock protein family (Hsp40) member B6)
- ERP29 (endoplasmic reticulum protein 29)
- HSPD1 (heat shock protein family D (Hsp60) member 1)

Further genes annotated to more specific terms (39):
- A0A8I3MAK4
- A0A8I3MV25
- A0A8I3NN88
- A0A8I3NT95
- A0A8I3P514
- A0A8I3P5N9
- A0A8I3PA26
- A0A8I3Q158
- A0A8I3RTH7
- A0A8I3RW36
- BAG6 (BAG cochaperone 6)
- CDK1 (cyclin dependent kinase 1)
- CYP1A1 (cytochrome P450 family 1 subfamily A member 1)
- CYP2E1 (cytochrome P450 family 2 subfamily E member 1)
- DNAJA2 (DnaJ heat shock protein family (Hsp40) member A2)
- DNAJB12 (DnaJ heat shock protein family (Hsp40) member B12)
- DNAJB14 (DnaJ heat shock protein family (Hsp40) member B14)
- DNAJB2 (DnaJ heat shock protein family (Hsp40) member B2)
- DNAJC18 (DnaJ heat shock protein family (Hsp40) member C18)
- DNAJC2 (DnaJ heat shock protein family (Hsp40) member C2)
- DNAJC8 (DnaJ heat shock protein family (Hsp40) member C8)
- DRC9 (dynein regulatory complex subunit 9)
- ERN1 (endoplasmic reticulum to nucleus signaling 1)
- FICD (FIC domain protein adenylyltransferase)
- HDAC8 (histone deacetylase 8)
- HIKESHI (heat shock protein nuclear import factor hikeshi)
- LOC100683883 (dnaJ homolog subfamily B member 6-like)
- LOC119866380 (hsc70-interacting protein-like)
- LOC119881714 (hsc70-interacting protein-like)
- MVD (mevalonate diphosphate decarboxylase)
- NOD2 (nucleotide binding oligomerization domain containing 2)
- NUP62 (nucleoporin 62)
- PGLYRP1 (peptidoglycan recognition protein 1)
- PPEF2 (protein phosphatase with EF-hand domain 2)
- RPS3 (ribosomal protein S3)
- SACS
- SNCA (synuclein alpha)
- ST13 (ST13 Hsp70 interacting protein)
- TTC4 (tetratricopeptide repeat domain 4)

GO term: protein-folding chaperone binding
Binding to a chaperone protein, a class of proteins that bind to nascent or unfolded polypeptides and ensure correct folding or transport.
Identifier: GO:0051087
Synonyms: chaperone protein binding
Parent terms: is a protein binding
Child terms with annotated genes: Hsp70 protein binding (51)
